Blastochloris viridis: curated Gene Ontology annotations
Source: UniProt-GOA
Evidence codes: IDA direct assay; IMP mutant phenotype

plasma membrane-derived chromatophore membrane (cellular component, GO:0042717)
- pufC (Photosynthetic reaction center cytochrome c subunit): located in, IDA PMID:10024457; located in, IDA PMID:9351808

photosynthesis (biological process, GO:0015979)
- pufC: involved in, IMP PMID:10736158
